Organism: Gallus gallus
Source: miEAA, miRBase Cluster precursor

microRNAs (2):
- gga-mir-205a
- gga-mir-205c

microRNA set: chr26 3076070 3076146
